Organism: Homo sapiens
Source: Enrichr library Jensen COMPARTMENTS
Set type: proteins located in a subcellular compartment
Resource: http://compartments.jensenlab.org/

Genes (54):
EPHA4 CDK5R1 EPHA7 DES EFNA2 COL4A5 UNC13B CAMK2D SLC8A3 APP SYNGR1 PSEN1 SYNGR2 MYH10 POSTN UNC13A PRKAR1A SNTA1 SYNC SV2A CDK5 HDAC4 KCNC4 ASCC1 FCHSD2
MYH9 NRG1 SPOCK1 SYNGR4 COLQ PDZRN3 ACHE UTRN FCHSD1 TBC1D24 ITGB1 MUSK RAPSN LRP4 PRKACA F2R CAV3 ANK3 CXADR P2RX7 PPP1R9A CIB2 CHRNA1 SERPINE2 SYNGR3
TRIP4 CDH15 PTN DLG1

Set: Neuromuscular junction
